# GO0009566 fertilization

Organism: Homo sapiens
Source: miEAA, miRWalk GO mature

microRNAs (35):
- hsa-miR-18a-5p
- hsa-let-7b-5p
- hsa-miR-365a-3p
- hsa-mir-491
- hsa-miR-148b-3p
- hsa-miR-19b-3p
- hsa-miR-23b-3p
- hsa-miR-93-5p
- hsa-let-7a-5p
- hsa-miR-186-5p
- hsa-miR-320a-3p
- hsa-miR-155-5p
- hsa-miR-98-5p
- hsa-miR-16-5p
- hsa-miR-34a-5p
- hsa-miR-1-3p
- hsa-miR-130b-3p
- hsa-miR-877-3p
- hsa-miR-1226-3p
- hsa-miR-504-5p
- hsa-miR-124-3p
- hsa-miR-484
- hsa-miR-92a-3p
- hsa-miR-122-5p
- hsa-let-7g-5p
- hsa-let-7c-5p
- hsa-miR-30a-5p
- hsa-miR-100-5p
- hsa-miR-133a-3p
- hsa-miR-491-5p
- hsa-miR-652-3p
- hsa-miR-193b-3p
- hsa-miR-335-5p
- hsa-miR-148a-3p
- hsa-miR-296-5p
